Organism: Homo sapiens
Source: Harmonizome dataset HMDB Metabolites of Enzymes
Set type: metabolite
Association: protein-metabolite associations by manual literature curation
Measurement: association by literature curation

Genes (34):
- APOA1 (apolipoprotein A1)
- APOA4 (apolipoprotein A4)
- APOA5 (apolipoprotein A5)
- APOB (apolipoprotein B)
- APOC3 (apolipoprotein C3)
- APOE (apolipoprotein E)
- CD36 (CD36 molecule (CD36 blood group))
- CEL (carboxyl ester lipase)
- CES1 (carboxylesterase 1)
- CETP (cholesteryl ester transfer protein)
- CPT1A (carnitine palmitoyltransferase 1A)
- CPT1B (carnitine palmitoyltransferase 1B)
- CPT2 (carnitine palmitoyltransferase 2)
- DGAT1 (diacylglycerol O-acyltransferase 1)
- DGAT2 (diacylglycerol O-acyltransferase 2)
- LIPA (lipase A, lysosomal acid type)
- LIPC (lipase C, hepatic type)
- LIPE (lipase E, hormone sensitive type)
- LIPF (lipase F, gastric type)
- LIPG (lipase G, endothelial type)
- LPL (lipoprotein lipase)
- MGLL (monoglyceride lipase)
- MOGAT1 (monoacylglycerol O-acyltransferase 1)
- MOGAT2 (monoacylglycerol O-acyltransferase 2)
- MOGAT3 (monoacylglycerol O-acyltransferase 3)
- MTTP (microsomal triglyceride transfer protein)
- P4HB (prolyl 4-hydroxylase subunit beta)
- PLB1 (phospholipase B1)
- PNLIP (pancreatic lipase)
- PNLIPRP1 (pancreatic lipase related protein 1)
- PNLIPRP2 (pancreatic lipase related protein 2 (gene/pseudogene))
- PNPLA3 (patatin like domain 3, 1-acylglycerol-3-phosphate O-acyltransferase)
- PNPLA4 (patatin like domain 4, phospholipase and triacylglycerol lipase)
- SLC27A1 (solute carrier family 27 member 1)

Gene set: TG(22:1(13Z)/20:5(5Z,8Z,11Z,14Z,17Z)/18:2(9Z,12Z))
Link: http://www.hmdb.ca/metabolites/HMDB51852
